Organism: Mus musculus
Source: Gene Ontology annotations
Aspect: molecular function
Evidence codes: IDA direct assay

Genes annotated directly (1):
- Ubr2: enables, IDA PMID:20080676

Further genes annotated to more specific terms (5):
Pcgf3, Pcgf5, Rnf168, Rnf2, Trim37

GO term: histone H2A ubiquitin ligase activity
Catalysis of the transfer of ubiquitin to a histone H2A substrate.
Identifier: GO:0141053
Parent terms: is a histone ubiquitin ligase activity
Child terms with annotated genes: histone H2AK15 ubiquitin ligase activity (1); histone H2AK119 ubiquitin ligase activity (4)
